hsa-miR-518d-5p
Homo sapiens, Harmonizome dataset TargetScan Predicted Conserved microRNA Targets

Link: http://www.targetscan.org/cgi-bin/targetscan/vert_70/targetscan.cgi?mirg=hsa-miR-518d-5p
Set type: microRNA
Association: target gene-microRNA associations predicted using conserved miRNA seed sequences
Measurement: association by computational motif search

Genes (232):
DMRT3, HOXB9, ADGRB3, CCDC91, TAB1, EWSR1, CLK4, HOXB3, PHF21A, MAP2K4, CCDC141, MFAP5, SLC13A3, KCTD14, HMGN1, CYLD, SLC25A33, NR3C1, FLT3, GNA12, USP8, ZSWIM6, CIB4, KCNV2, HMGB3,
CBX4, ARL2BP, MBLAC2, PRKAR1A, ZNRD2, PTDSS1, OSBPL6, SHB, RB1CC1, IL13RA1, CALM1, ZFYVE1, ECM2, CBX8, BEND4, PELI2, RBM41, HNRNPC, TNFRSF19, GTF3C2, OCIAD1, MIPOL1, SLC33A1, NPL, EMC8,
KCNIP2, TBC1D8B, HSP90AA1, DNAJC21, HIPK1, ANTXR1, SLMAP, WDR4, PIRT, TBR1, JPH4, SLC17A7, SEMA3E, PRMT2, GPAT4, BTRC, EGLN3, SLC1A2, SGCB, GIPC3, SS18, BRINP3, ZNF322, IMPACT, GLRA4,
SORCS1, ST6GAL2, MFRP, PCYT1B, CREBRF, UST, NRIP3, ARID4A, CCND1, CS, ZFP36L1, KCNH1, FMO2, DIRAS1, GRIK3, BCL6B, INSM2, DIRAS2, DDX21, SH3GLB1, NMT2, KLF15, ENY2, BRPF3, CELF2,
CR1, FBXL7, TEAD1, PTPRN, H3-3B, TENM4, TJAP1, RAB9A, SMU1, ZC3H7B, SULF1, ZCCHC2, FICD, SMAD2, LRRC2, KMT2A, RORA, BPTF, ZNF654, RBM14, ATP1B3, UGDH, PRRC2C, CELF1, PPP2R1A,
PTGER3, AFF1, NDFIP1, SPATA6, SP3, TULP4, MEF2D, LRP11, GRM5, TERF2IP, PAK4, NANOS1, SMC1A, PAFAH1B1, SLAIN2, UBE2QL1, CCNL2, PNMA8A, ZKSCAN5, KCNQ3, CDH8, SYT12, C1QTNF6, AKAP12, CCNK,
SOX5, ST8SIA1, ZNF275, NAP1L4, MSRB3, ADARB1, KCNJ14, DDIT4, TBL1X, GRSF1, APPBP2, UNC13C, RANBP17, EIF5A2, CHGA, METTL4, LSMEM2, COL5A2, PIK3AP1, SMAD4, SSTR2, MYO6, WTAP, LSM8, TET3,
UNC5C, NMNAT2, LRRC19, PTGS1, VAT1L, IFT140, CACNA1C, MARCHF5, KBTBD11, CYBRD1, PIK3CD, BCL11A, TXLNG, KLF12, GATAD1, SLC31A1, ZNF48, ZNF518B, ARNT2, TOMM40L, NFE2L1, COL19A1, USP47, INO80D, AK4,
CCDC50, TFDP2, SNX1, RUNX1T1, AGPS, ZNHIT6, TRMT9B, HIPK2, RD3, LPP, SHANK2, ZXDC, BCL2L2, ZKSCAN2, DCAF10, SIK2, SLC9A8, STRN, HIF3A, CREB1, ACVR1C, KPNA1, IL21R, DUSP4, NPTX1,
ZC3H12B, ARHGEF37, PRELP, AQP2, ZNF704, MLEC, KSR2
